Organism: Mus musculus
Source: Enrichr library ENCODE Histone Modifications 2015
Set type: genes marked by a histone modification in a cell type, from ChIP-seq
Resource: http://genome.ucsc.edu/ENCODE/downloads.html

Genes (153):
Nefm, Sac3d1, 2700054A10Rik, Map2k7, 4922502N22Rik, Pxt1, Fbxo38, Syce3, Vmn2r29, Snta1, Mplkipl1, Fyco1, Miip, Il3ra, Prlhr, H60c, Mrpl49, Or6d12, Mterf1a, Eif3f, 2810429I04Rik, Maml2, Or7e173, Chrac1, ABP1,
Ttll4, Cetn3, Rprl2, Zfp85os, Vmn1r175, Gbp3, Epm2a, Chfr, Airn, Esp3, Speer2, Afg2b, Zfp810, 9430083A17Rik, Gm5084, Or2y16, H2ax, Dapk1, Atp4a, Spin1, Zfp882, Nat8f2, Casc3, Twist2, B3galt5,
Qrfprl, Speer4cos, Krtap16-3, G530011O06Rik, Zfp872, Klrb1b, Slc39a12, Taf15, Pramel12, Psmd2, Endou, Mroh2a, Psmg4, Or4l15, Kcnq1ot1, Hipk1, Nnat, Atxn7l2, Mir682, Prpf39, Ensa, Zfp629, Pcdha8, Atoh7, Afap1l2,
Ddx46, Hcfc2, 3830403N18Rik, Orc2, Klra17, Cd200l1, A230070E04Rik, B3glct, Cmah, Prr14, Spmap2l, Csrp2, Or3a1b, Bmerb1, BC016423, Fau, Zfp65, Gm12359, Or10h28, 5330411J11Rik, Fv1, Etnk2, Zfp936, Ptpn1, Vmn2r74,
Maea, Skint11, Rpl39l, Anapc1, Pakap, Or8k53, Ift88, Spink10, Ms4a8a, Guca1b, Oasl1, Or51l4, Akap19, Gm12298, Trim24, Zfp984, Gm15446, Mir101c, Rps19-ps3, Anxa9, Dut, Or4k2, Potefam3e, LOC666331, Or10a48,
Sfi1, Zfp869, 6430706D22Rik, A730008H23Rik, Rrn3, Nap1l5, Cd84, Shroom1, Actr10, Peg13, 4930503E24Rik, Slc22a16, Taar8b, Selenoi, DBC1, Armh3, Hjurp, Mcts2, Sp110, Klk1b7-ps, Or5ac25, Sult3a1, Clcn4, Zfp961, Atf7ip,
Cyp2d12, Esp31, Plagl1

Set: H3K9me3 ES-E14 mm9
